GO term: SNARE binding
Species: Arabidopsis thaliana
Database: Gene Ontology annotations
Description: Binding to a SNARE (soluble N-ethylmaleimide-sensitive factor attached protein receptor) protein.
Identifier: GO:0000149
Synonyms: SNAP receptor binding
Parent terms: is a protein binding
Child terms with annotated genes: syntaxin binding (8)
Aspect: molecular function
Evidence codes: IBA biological aspect of ancestor; IEA electronic annotation; IPI physical interaction; TAS traceable author statement

Genes annotated directly (15):
- AT1G14910 (ENTH/ANTH/VHS superfamily protein): enables, IPI with VAMP721 PMID:32968023; IBA; IEA
- AT2G01600 (ENTH/ANTH/VHS superfamily protein): enables, IPI with VAMP721 PMID:32968023; IBA; IEA
- AT4G25940 (ENTH/ANTH/VHS superfamily protein): enables, IBA; IEA
- AT5G05570 (transducin family protein / WD-40 repeat family protein): enables, IPI with SYP111, SYP125, SYP124, SYP131 PMID:31530628
- AT5G39630 (Vesicle transport v-SNARE family protein): enables, TAS PMID:11115874
- AT5G57200 (ENTH/ANTH/VHS superfamily protein): enables, IBA; IEA
- BRI1 (Leucine-rich receptor-like protein kinase family protein): enables, IPI with YKT61 PMID:38036295
- GOS11 (golgi snare 11): enables, TAS PMID:11115874
- GOS12 (golgi snare 12): enables, TAS PMID:11115874
- SYP131 (syntaxin of plants 131): enables, IPI with VAMP726 PMID:37805949; IBA
- VAMP725 (vesicle-associated membrane protein 725): enables, IPI with SYP131 PMID:37805949
- VAMP726 (vesicle-associated membrane protein 726): enables, IPI with SYP131 PMID:37805949
- VTI13 (vesicle transport V-snare 13): enables, TAS PMID:11115874; IBA
- VTI1B (Vesicle transport v-SNARE family protein): enables, TAS PMID:11115874; IBA
- YKT61 (SNARE-like superfamily protein): enables, IPI with VAMP721, SYP111, SEC22, SAR1 PMID:32918784

Genes annotated directly: enables, IBA (51):
- SYP112 (syntaxin of plants 112)
- AT2G27460 (sec23/sec24 transport family protein)
- NPSN12 (Putative plant snare 12)
- AT4G32640 (Sec23/Sec24 protein transport family protein)
- SYP123 (syntaxin of plants 123)
- SYP125 (syntaxin of plants 125)
- AT4G32285 (ENTH/ANTH/VHS superfamily protein)
- SYP72 (syntaxin of plants 72)
- SGR4 (Vesicle transport v-SNARE family protein)
- AT5G10410 (ENTH/ANTH/VHS superfamily protein)
- SYP71 (syntaxin of plants 71)
- SYP52 (syntaxin of plants 52)
- MEMB11 (membrin 11)
- AT1G68110 (ENTH/ANTH/VHS superfamily protein)
- AT2G01920 (ENTH/VHS/GAT family protein)
- CEF (uncharacterized protein)
- SEC6 (SEC6)
- SYP132 (syntaxin of plants 132)
- AT5G65370 (ENTH/ANTH/VHS superfamily protein)
- AT1G05020 (ENTH/ANTH/VHS superfamily protein)
- SYP41 (syntaxin of plants 41)
- AT4G02650 (ENTH/ANTH/VHS superfamily protein)
- SYP111 (syntaxin of plants 111)
- SYP121 (syntaxin of plants 121)
- AT1G16230 (Target SNARE coiled-coil domain protein)
- AT1G03050 (ENTH/ANTH/VHS superfamily protein)
- AT1G14686 (ENTH/ANTH/VHS superfamily protein)
- SYP21 (syntaxin of plants 21)
- SYP32 (syntaxin of plants 32)
- NPSN11 (Putative plant snare 11)
- NPSN13 (Putative plant snare 13)
- SYP124 (syntaxin of plants 124)
- AT5G24350 (neuroblastoma-amplified sequence protein)
- SYP42 (syntaxin of plants 42)
- ATSYP24 (syntaxin)
- AT4G40080 (ENTH/ANTH/VHS superfamily protein)
- AT2G25430 (epsin N-terminal homology (ENTH) domain-containing protein / clathrin assembly protein-like protein)
- MEMB12 (membrin 12)
- AT1G25240 (ENTH/VHS/GAT family protein)
- SYP61 (syntaxin of plants 61)
- SYP122 (syntaxin of plants 122)
- ERMO2 (Sec23/Sec24 protein transport family protein)
- VAM3 (Syntaxin/t-SNARE family protein)
- SYP43 (syntaxin of plants 43)
- AT1G33340 (ENTH/ANTH/VHS superfamily protein)
- SYP51 (syntaxin of plants 51)
- SYP31 (syntaxin of plants 31)
- SYP23 (syntaxin of plants 23)
- AT5G35200 (ENTH/ANTH/VHS superfamily protein)
- SYP73 (syntaxin of plants 73)
- AT1G16225 (Target SNARE coiled-coil domain protein)

Further genes annotated to more specific terms (8):
- AT1G71300 (Vps52 / Sac2 family)
- ATSLY1 (Sec1/munc18-like (SM) proteins superfamily)
- DAW1 (Transducin/WD40 repeat-like superfamily protein)
- KEU (Sec1/munc18-like (SM) proteins superfamily)
- POK (Vps52 / Sac2 family)
- SEC1A (secretory 1A)
- SEC1B (Sec1/munc18-like (SM) proteins superfamily)
- VPS54 (VPS54)
